diphthine synthase activity
Canis lupus familiaris, Gene Ontology annotations

Catalysis of the reaction: 2-[(3S)-amino-3-carboxypropyl]-L-histidyl-[translation elongation factor 2] + 3 S-adenosyl-L-methionine = diphthine-[translation elongation factor 2] + 3 H+ + 3 S-adenosyl-L-homocysteine.

Identifier: GO:0004164
Parent terms: is a protein methyltransferase activity; is a S-adenosylmethionine-dependent methyltransferase activity
Aspect: molecular function
Evidence codes: IEA electronic annotation

Genes annotated directly (1):
- DPH5 (diphthamide biosynthesis 5): enables, IEA
